P32-ISH
Homo sapiens, Harmonizome dataset COSMIC Cell Line Gene Mutation Profiles

cell line derived from -666 (Catalogue of Somatic Mutations In Cancer)

Set type: cell line
Association: gene-cell line associations by mutation of gene in cell line
Measurement: gene mutation by data aggregation

Genes (418):
CRYBB3, MYPN, TG, CDC27, FLG, FOLR3, MAPK7, MUC12, MYC, DGKB, SYT6, KRTAP9-4, ENG, LONP1, ZFYVE1, EDIL3, GOLGB1, PHF14, DRP2, RMDN2, CEL, OR6K3, DOT1L, IGSF3, DDX20,
GSE1, SACS, ZNF234, DOCK4, TTC24, PRSS12, DYNC1H1, SLC12A4, NINL, GRHL3, CDH22, FLRT1, TUBGCP6, USH2A, ATP11A, RRP7A, SEC16B, IGFN1, PCDH10, ARHGAP11A, SPTA1, CLINT1, KRTAP19-1, PSG8, SUSD3,
FLYWCH1, XPO6, RAPGEFL1, TTLL4, ZFC3H1, ENPP2, TBC1D30, LRRC66, BSN, NDUFA8, TRIM11, SLCO1B1, PREX2, MIEF2, GALNT3, ZFHX3, NWD1, NPAS2, CACNA1H, GPR155, DUOX1, SLC16A5, ADNP2, SEC31B, EGFLAM,
USP37, TRIP4, SLC7A10, NAPSA, HIVEP2, POM121L4P, DHX16, OR56B1, TDRD5, ERF, PLCH2, PPP4R3B, TARS3, RRS1, DDX3X, APCDD1L, WDR59, FLT4, COL9A3, TMEM86A, PSMD1, GABRA1, MUC5AC, KIF26B, KIAA1191,
FAT2, NAV1, CEP295, PCDHAC2, CRTAP, MAST2, ABCA13, COL20A1, TAF1C, THRB, CCR5, SNAPC4, PPP6R2, UBE2S, CCDC90B, IL19, DHX58, CDCA4, ITPKB, SLC5A8, CELF4, DMXL1, ZNF786, TEAD3, F8,
USP28, POLR3A, EIF3L, SCN10A, GABRB3, KCNK1, LNX1, IGFALS, HLCS, TEX35, ELP1, AUP1, HS3ST2, CWH43, BAHCC1, PHF3, NLRP2, VPS13B, PGC, PSMA8, PKHD1L1, RASSF6, MYO1B, KRT73, AMPD1,
PPP1R26, NCAPD2, DHTKD1, ACRBP, PLEKHA4, SNX29P2, RASGRP2, COLGALT1, ADARB1, ACSM2A, RASAL1, PSG3, MUC4, MAGEA8, B3GAT3, DNAH9, ATP1A1, MUC19, PDE5A, TOP3A, ZNF2, TMEM39B, ZNF629, MYH9, HERC6,
CNTNAP3, UBAC2, ANKRD36, AHRR, FAM47A, CCDC146, BAG3, ZNF497, ZC3HC1, GLI1, STIM2, CLCA4, CTNND2, SLC27A3, RELN, MUC16, NR1D2, AMER2, ABCG8, PYGB, RGS3, OR2J3, WDR81, FRG2C, NPC1,
SLC5A9, AQP7, SCAP, ID3, DRC5, GRK1, ANAPC5, VANGL2, SCN7A, EXOC6, LHFPL5, RIPOR2, MOGAT1, PLK3, TLN2, EML2, CCDC163, SPAG16, LRRC37A3, LMLN, LGSN, ZNF25, HTR3A, NADK, CEP192,
GFOD1, PIGG, CDC42BPG, WDR54, KDM3B, RTTN, PDE4DIP, IGFL4, RAD9B, WNK2, ISOC1, IFT140, TM9SF3, NRP2, CFH, HELZ2, TRMT1L, HDAC5, AKR1C4, B3GALT4, TTN, TTLL6, PLXNB3, KIAA1671, HLA-DRB1,
ADCY3, ZC3H7B, PARP2, STARD9, CGB8, OTOP3, ACTA1, NIF3L1, DCAF12, GRIK3, ARHGEF2, SYDE2, TMTC4, CREBBP, HYDIN, TGFBR2, VCL, TLK1, RAB19, DCAF16, RBMXL2, MOCOS, MRPL38, ESYT1, PRR23A,
TNK2, IL12RB2, RBM15, CHD8, CRYGC, CYP2A7, LMO7, TMX2, MYH15, UBA6, TRIM9, SMARCB1, TP53RK, HCLS1, KLHL30, ADCK5, HGFAC, MYO10, GTF3C4, IPO9, SHKBP1, ITFG2, UGT2A1, SYNE1, PLCE1,
NLRP10, NEB, CEP104, NEUROD4, SP9, BRAF, PAX2, GPR176, GPX8, SLC35F2, RASGEF1A, POPDC3, TMEM168, ADRB1, TBL2, ITGA3, AASS, WDR11, ZNF7, MYH3, ATXN1, VWA5B1, CDCP2, UCN3, PCLO,
NME7, AKAP13, KLF15, POLE, TMEM70, KMT5A, COL5A1, HIVEP3, RPL21P44, OR10Z1, HMCN1, ABCC8, SATB2, LY75, LMX1A, HLA-C, POR, GSTT2, FRY, TMEM170A, FBN1, RPS4Y2, STRN4, PRAMEF1, DSC1,
SERINC4, MUC5B, LRRC37A2, NT5C1A, ERN2, ANK2, KCNJ5, PCDH8, EP400, MTBP, ROBO1, COL19A1, AMT, RPS12P22, LAMB4, PROX2, AHNAK2, GPATCH1, TLK2, RNF215, FLNA, TIGD4, KLKB1, MAU2, KCTD14,
MLH3, ZNF335, KRABD3, ST6GAL2, USP20, PRAMEF7, TP53, CGN, AKAP8, ZNF568, OR5K1, CACNA1E, CEP170, PLIN2, GRM8, MYH14, SETD1A, SIGLEC7, ANKRD27, SALL4, OAS3, PRDM10, BCKDK, OR4K15, CCKAR,
PNKD, EPB41L3, SURF6, BARX2, NYNRIN, FGFR3, NUP62, NBAS, OR2V2, KCTD8, NAV3, RNF150, OR51G1, RAD50, PDZD2, PDS5B, MMP20, CMKLR1
